Relations of Homo sapiens ATAD3B in MSigDB transcription factor motif sets, through Pathway Commons

ATAD3B has its expression controlled by MAX; MYC; MYCN.